# Both eyes present 5182 1

Organism: Homo sapiens
Source: Enrichr library UK Biobank GWAS v1
Set type: genes mapped to variants associated with a trait
Resource: https://www.ukbiobank.ac.uk/tag/gwas/

Genes (588):
MBOAT1 SLC26A4 MEI4 EYA2 CFAP299 GUCY2F PLEKHG7 MCTS1 VWC2L AUTS2 IRX2-DT HK3 C1orf21 YTHDF1 ZNF462 ARHGEF38 SGCZ FHIT EPHA4 CELF4 RASSF6 GRIA3 C8orf74 GRIP1 DOT1L
SIK1 BRAF CDH9 CBLB DACH2 CCDC85A SLITRK1 RHOBTB1 GRID1 CMTM4 LMNTD1 AKR7A3 BEND2 CABCOCO1 MLF2 PRR23E C1orf185 OSBPL9 GLIS3 GAPVD1 CSMD2 DCHS1 DENND10 FGFR2 MAP3K7
FSCB HADHB CTBP2 LRRN1 DYNC1I1 SLC10A2 RMDN2 NCAN MAGEB16 MGAT4C DNAAF1 CYP39A1 SYT13 KCNK10 MCPH1 MBTD1 OR4C13 CD99L2 BPTF ANAPC1 SH3KBP1 RASA1 CLASP2 RGS18 CHRNA5
MYOF TARBP1 ELAVL4 CHD1 UBE2H BTBD3 ABCA4 SBF2 ZNF521 ZNF385D KCNMA1 EMCN CNKSR2 NUDT7 USH2A TRIO CPEB1 CTNND2 NFIA UBE2U TTC23L FARP1 BBS4 KLHDC7A ADRA2A
BPNT2 CACNA1D UNC13C ISM2 ST8SIA2 OTOL1 COL19A1 DCLK3 NFASC BMP6 PPARG OLFM4 CENPF TLE4 CPN1 MKI67 COL28A1 OPN5 POU3F3 PARD3 APLF EOMES NLGN4X TCF4 CHST6
CRTAC1 EDEM1 WWOX EHMT1 FOXP1 AQP4 FURIN MAD2L1 BTBD16 IFT56 RAB28 NXPH1 PARD3B CBLN1 LINC02903 ATP9B BNC2 MMUT ARHGAP26 RFC3 KIF4B DNAJC27 SPOCK3 PTF1A BRINP1
CHST2 WDCP NREP PLA2G4A SLC7A10 TTLL7 WNT7A ALX1 HNMT LINC02089 AMOTL2 RAB27A SMARCAL1 CSMD1 PAPOLB PDHA1 WNT10A SNX16 TNKS RPF2 RBFOX1 POMZP3 ADCY8 RYR2 LMO7
GNAQ OCRL BHLHE22 ARHGAP44 TMEM192 STAT4 TMEFF2 SIX2 ESRRG MXRA5 AGTR1 BCL11A XKR4 JAM3 UQCRFS1 HSPA4 TPO CADM2 ARHGAP24 MTUS2 GRB10 COG6 MSR1 SPANXN1 TBXAS1
RCHY1 AGTR2 MID1IP1 PREX1 DSEL CTNNA2 TYRP1 ADGRL2 LCA5 TUSC1 OAF CCND3 VWDE IQCJ-SCHIP1 GPR137B RAB38 BASP1 LRP1B FHL2 HS3ST3A1 OR1E2 TUT4 TWF1 HAS2 ZNF813
SPRY1 SMAD9 MTCL1 MT1F GABRA2 AJAP1 GABRA1 CHST11 TRIB3 ECRG4 ULK4 COL27A1 CENPC MAP3K3 ABAT BLTP3B PLEKHG1 KCNT2 STK3 EXOC4 DDX11 NPEPPS FAM135B EPB41L3 FAM133A
SORCS2 KLF12 PWP2 RALGDS CD180 CYCS MYRFL SHB CCDC77 FGF10 GRM3 GPRASP3 CLEC19A TJP1 HSP90AA1 CHM ADAMTSL3 VIT DUSP10 YPEL2 BCOR GRM1 LRATD2 TNFRSF11A PHACTR1
POLR3C WIPF1 CHRDL1 RTKN2 IPO11 PSAT1 LOXHD1 COPS8 SLC7A2 UNC5D CALCRL S1PR3 TBC1D5 ASIC2 ATP6V0D1 COL8A1 SUCLG2 SEC23IP ZMAT2 CELA3A RNF6 GPC6 DMD NUP85 OXR1
HS6ST1 NRG1 THSD1 RYBP NMBR RIPK2 NKAIN3 RSPO2 CUL3 PTEN DHX35 HMCN1 MAT2B KIAA0825 PLEKHM3 TAFA2 TBCK ABCA13 ADRA2C SLC28A3 CFAP47 SERGEF PRKAG2 HS6ST2 FCHO2
ZNF419 HECW1 ARHGAP6 ADGRL3 SIRPA DAAM1 PKHD1 HS6ST3 GBF1 C1orf174 PREP PENK MAX SLC35E4 IL1RAPL1 POTEC PIK3C3 EDN1 NRK B3GAT2 SMYD5 TBX20 EFCAB6 SFRP1 SLC22A17
MCTP1 XPNPEP1 KLHL1 TRMT2B CHAMP1 CNGB1 PKIG THSD4 API5 GRIA1 KDR SGCD INTS6 OIT3 BLNK PSMA8 TBC1D22A NEBL CDH2 SPIN1 ZNF124 AGR3 TMEM117 NPY DCDC2C
OOEP ZMAT1 KCNN2 HTR7 ZNF704 DNAH8 PTPRM LRFN5 CCDC160 GFM1 TIMP3 PIK3CB LSM10 NKX2-8 USP34 MTRNR2L11 BTRC TSPAN9 STMN4 ZFP3 SLC4A3 IARS1 TCIM ENOX1 IDS
PBK FAM120AOS FHOD3 OR4A47 XRCC4 GATA5 GSC DIPK2A FSTL5 DPF3 BMP7 PRKAR2B COL22A1 SPRY2 MRPS35 MAN1A1 ATXN3L IRAK3 FGF13 PRKCZ LINC01098 VCX3A TEX13B ALKAL2 KCNA5
KCNA4 TMPRSS11BNL TUBB4A ITGA9 SST CCM2 THEM4 PRKD1 CALCR C6orf118 FRMPD4 SLC39A10 TTC33 CFAP54 PDIA4 PAGE1 ZNF609 ANKRD28 DCAKD SOX5 GAB3 TMEM220 MTRNR2L13 DNMT1 NDEL1
NPEPL1 GATA3 PRIM2 CLDN2 DDHD1 OBI1 TSLIG3A NAA40 SMTNL2 MLN IFNL1 SHOX2 NPAS3 SLC30A8 CPXCR1 COMMD1 KLHL13 TBL1XR1 PRELID2 SLC35B3 GFRA2 TACR3 TRIML1 RAPH1 SAMD4A
PPIL6 SLC20A2 TMEM196 MC3R CD40LG MELTF TSTD2 CDH3 GNPDA2 SRPRB PSMB2 MPHOSPH8 PEX5L INSYN2B CNTN5 AASDHPPT GRIN3A KAZN C11orf96 LCE2C SPINT2 ADAMTS6 AP4E1 NFIB STXBP6
TMEM82 PLSCR1 GBE1 VCAM1 PTCHD1 JHY SMOC2 ZNF91 PEAK1 TIAM1 ANXA10 PCDH19 TENM2 RHOU GIPC2 ADAMTS17 CCN3 DHX15 CARMIL1 SP100 SLC9C1 NR2F1 MFHAS1 DIAPH2 PFKP
GALNT14 EPHA5 POU3F4 HTR2C MAML2 AUH MSH4 NAMPT CELF2 MAP10 DAPK2 DIPK2B PTPN1 MYO5A TENM4 RRM2B ADARB1 DNASE1 TDRD15 TMX3 LMCD1 DNAH11 MC4R LINGO2 PTH2R
DDX1 TMPRSS4 COL13A1 ETAA1 EYS HES1 GPM6B NRP1 CPEB3 RPA4 CNTNAP4 SMIM43 PTPRG CT83 SMARCA1 DNAH2 SEMA3D RASGEF1B CWC27 GABRG1 KCTD7 KCNJ2 VPS13C CMIP SLC6A1
SLC38A4 DCAF8L2 RXFP2 BCR IL40 MANEA SYNDIG1 SAG PROP1 SUCLG1 CRHR1 RPS6KA5 SYCP1
